# impaired glucose tolerance

Organism: Mus musculus
Source: Mouse Genome Informatics, Mammalian Phenotype annotations of single-gene genotypes

less than the normal response to oral consumption or intravenous injection of specified amounts of glucose and indicative of insulin resistance; measured by determining whole blood or plasma sugar level in a fasting state before and after taking glucose at specified intervals

Genes whose perturbation gives this phenotype (459):
- Ccdc66: Ccdc66<em1(IMPC)Mbp>/Ccdc66<em1(IMPC)Mbp>
- Otp (orthopedia homeobox): Otp<M1H>/Otp<+> PMID:29107289; Otp<tm1Asim>/Otp<+> PMID:29107289
- Adra1b: Adra1b<tm1Cta>/Adra1b<tm1Cta> PMID:14581480
- Rps6: Rps6<tm1Om>/Rps6<tm1Om> PMID:16166381
- Sik2: Sik2<tm1Lex>/Sik2<tm1Lex> PMID:24898145
- Slc19a2: Slc19a2<tm1Gelb>/Slc19a2<tm1Gelb> PMID:12393806
- Ppp1r3a: Ppp1r3a<tm1Ptwc>/Ppp1r3a<tm1Ptwc> PMID:12606498
- Pycr1: Pycr1<tm1(KOMP)Vlcg>/Pycr1<tm1(KOMP)Vlcg> PMID:33734376
- Ncoa3: Ncoa3<tm1.1Bwo>/Ncoa3<tm1.1Bwo> PMID:20534466; Ncoa3<tm1b(EUCOMM)Wtsi>/Ncoa3<+>
- Rbm4b: Rbm4b<tm1Wtarn>/Rbm4b<tm1Wtarn> PMID:23129807
- Stxbp3 (syntaxin binding protein 3): Stxbp3<tm1Jpes>/Stxbp3<+> PMID:15734838
- Alms1: Alms1<m2Btlr>/Alms1<m2Btlr>; Alms1<m3Btlr>/Alms1<m3Btlr>
- Il15: Il15<tm1b(EUCOMM)Hmgu>/Il15<tm1b(EUCOMM)Hmgu>
- Mss51: Mss51<tm1(KOMP)Vlcg>/Mss51<tm1(KOMP)Vlcg> PMID:29913553
- Gh: Gh<tm1.1(KOMP)Vlcg>/Gh<tm1.1(KOMP)Vlcg>
- Pyy (peptide YY): Pyy<tm1(cre)Hhzg>/Pyy<tm1(cre)Hhzg> PMID:16680491
- Slx4: Slx4<tm1a(EUCOMM)Wtsi>/Slx4<tm1a(EUCOMM)Wtsi> PMID:21240276
- Pam: Pam<tm1Jep>/Pam<+> PMID:16225857
- Irak3: Irak3<tm1Flv>/Irak3<tm1Flv> PMID:24696448
- Hmgn3 (high mobility group nucleosomal binding domain 3): Hmgn3<tm1.2Mbus>/Hmgn3<tm1.2Mbus> PMID:19651901
- Capn11: Capn11<tm1b(EUCOMM)Wtsi>/Capn11<tm1b(EUCOMM)Wtsi>
- Fgb: Fgb<tm1.1(KOMP)Vlcg>/Fgb<tm1.1(KOMP)Vlcg>
- Chgb: Chgb<tm1Ribo>/Chgb<tm1Ribo> PMID:20126668
- Fstl1: Fstl1<tm1b(EUCOMM)Hmgu>/Fstl1<tm1b(EUCOMM)Hmgu>
- Cisd2: Cisd2<tm1Tfts>/Cisd2<tm1Tfts> PMID:19451219
- Acadvl: Acadvl<tm1Vje>/Acadvl<tm1Vje> PMID:15025677; Acadvl<em1(IMPC)H>/Acadvl<em1(IMPC)H>
- Ldlr: Ldlr<tm1Her>/Ldlr<tm1Her> PMID:12847522; Ldlr<tm1Her>/Ldlr<tm1Her> PMID:17960025
- Ap4e1: Ap4e1<tm1b(KOMP)Wtsi>/Ap4e1<tm1b(KOMP)Wtsi>
- Cacna2d1: Cacna2d1<em1(IMPC)Mbp>/Cacna2d1<em1(IMPC)Mbp>
- Lcn2: Lcn2<tm1Aade>/Lcn2<tm1Aade> PMID:20332347
- Pfkm: Pfkm<GT(OST56064)Lex>/Pfkm<GT(OST56064)Lex> PMID:17595219
- Ism1: Ism1<em1.1Kajs>/Ism1<em1.1Kajs> PMID:34348115
- Pwwp2b: Pwwp2b<em1(IMPC)J>/Pwwp2b<em1(IMPC)J>
- Syncrip: Syncrip<tm1b(EUCOMM)Hmgu>/Syncrip<+>
- Bad: Bad<tm2Meg>/Bad<tm2Meg> PMID:18223655
- Arfgef3: Arfgef3<tm1Hong>/Arfgef3<tm1Hong> PMID:24711543
- Pik3r1 (phosphoinositide-3-kinase regulatory subunit 1): Pik3r1<tm1.1Geno>/Pik3r1<+> PMID:26974159
- Nampt: Nampt<Gt(RRT307)Byg>/Nampt<+> PMID:17983582
- Rbm4: Rbm4<tm1Wtarn>/Rbm4<tm1Wtarn> PMID:23129807
- Retnlb: Retnlb<tm1Lex>/Retnlb<tm1Lex> PMID:27397737
- Irs2: Irs2<tm1Tka>/Irs2<tm1Tka> PMID:11078455; Irs2<tm1Mfw>/Irs2<tm1Mfw> PMID:11014193
- Golga3: Golga3<tm1b(EUCOMM)Hmgu>/Golga3<tm1b(EUCOMM)Hmgu>
- Insr: Insr<tm1Shs>/Insr<+> PMID:15713666
- Gfral: Gfral<tm1Lex>/Gfral<tm1Lex> PMID:28953886
- Pnliprp1: Pnliprp1<tm1Smoc>/Pnliprp1<tm1Smoc> PMID:21115337
- Letmd1 (LETM1 domain containing 1): Letmd1<em1Mbp>/Letmd1<em1Mbp> PMID:34910916
- Ildr2: Ildr2<W87*>/Ildr2<W87*> PMID:18654634
- Trappc9: Trappc9<tm1a(EUCOMM)Wtsi>/Trappc9<tm1a(EUCOMM)Wtsi>; Trappc9<tm1a(EUCOMM)Wtsi>/Trappc9<tm1a(EUCOMM)Wtsi> PMID:32877400
- Sack1a (scaffolding CK1 anchoring protein A): Fam83a<em1(IMPC)J>/Fam83a<em1(IMPC)J>
- Hpca: Hpca<em1(IMPC)H>/Hpca<em1(IMPC)H>
- mpc172H: mpc172H/mpc172H PMID:27534441
- Herpud1: Herpud1<tm1Kame>/Herpud1<tm1Kame> PMID:22479592
- Mpc2: Mpc2<em2Finc>/Mpc2<em2Finc> PMID:24910426
- Ppm1d (protein phosphatase 1D magnesium-dependent, delta isoform): Ppm1d<tm1Lad>/Ppm1d<tm1Lad> PMID:19619499
- Scn2b: Scn2b<tm1Lex>/Scn2b<tm1Lex>
- Ins2: Ins2<Akita>/Ins2<+> PMID:9133560; Ins2<Akita>/Ins2<+> PMID:35108512; Ins2<em#Arak>/Ins2<+> PMID:32699230
- Bltp1: Bltp1<tm1b(EUCOMM)Hmgu>/Bltp1<+>
- Ctdspl: Ctdspl<tm1.1(KOMP)Mbp>/Ctdspl<tm1.1(KOMP)Mbp>
- Pomc: Pomc<tm1Low>/Pomc<tm1Low> PMID:12697680; Pomc<em1(IMPC)Rbrc>/Pomc<+>
- Slc20a2: Slc20a2<tm1b(EUCOMM)Wtsi>/Slc20a2<+>
- Zeb1: Zeb1<Tw>/Zeb1<+> PMID:21980308; Zeb1<tm1.1Ajg>/Zeb1<tm2.1Ajg> PMID:21980308
- Celf4: Celf4<tm1a(EUCOMM)Wtsi>/Celf4<+>
- Chmp3 (charged multivesicular body protein 3): Chmp3<tm1b(EUCOMM)Hmgu>/Chmp3<+>
- Il11: Il11<tm1Moto>/Il11<tm1Moto> PMID:36424386
- mt-Tl1: mt-Tl1<m1Jiha> PMID:35998911
- Dtx4: Dtx4<em1(IMPC)Ccpcz>/Dtx4<+>
- Trpm1 (transient receptor potential cation channel, subfamily M, member 1): Trpm1<tm1b(KOMP)Wtsi>/Trpm1<tm1b(KOMP)Wtsi>
- Neurog3 (neurogenin 3): Neurog3<tm1.1(cre/ERT)Ggu>/Neurog3<+> PMID:19487660
- Kcnj11: Kcnj11<tm1Sse>/Kcnj11<tm1Sse> PMID:9724715; Kcnj11<tm1b(EUCOMM)Wtsi>/Kcnj11<tm1b(EUCOMM)Wtsi>
- Col6a1: Col6a1<tm1Sngi>/Col6a1<tm1Sngi> PMID:28043812
- Cyp7b1: Cyp7b1<tm1b(EUCOMM)Wtsi>/Cyp7b1<tm1b(EUCOMM)Wtsi>
- Thra: Thra<tm1.1Fcas>/Thra<tm1.1Fcas> PMID:21914860
- Rigi: Rigi<em1(IMPC)Mbp>/Rigi<em1(IMPC)Mbp>
- Gpr26: Gpr26<tm1Yugs>/Gpr26<tm1Yugs> PMID:22815809
- Prdx5: Prdx5<tm1Dsle>/Prdx5<tm1Dsle> PMID:29777756
- Fam3b: Fam3b<tm1Bkht>/Fam3b<tm1Bkht> PMID:20566664
- Irs1: Irs1<tm1Jos>/Irs1<tm1Jos> PMID:7526222; Irs1<tm2.1Mfw>/Irs1<tm2.1Mfw> PMID:20074531; Irs1<Sml>/Irs1<Sml> PMID:20032200
- Kdm3a: Kdm3a<em1(IMPC)Mbp>/Kdm3a<em1(IMPC)Mbp>
- Sox4: Sox4<Igt4>/Sox4<+> PMID:18477811; Sox4<M91Ark>/Sox4<+> PMID:18477811
- Fgf21: Fgf21<tm1Emf>/Fgf21<tm1Emf> PMID:19819944
- Pcbd1: Pcbd1<tm1Grc>/Pcbd1<tm1Grc> PMID:12011081
- 2210408I21Rik (RIKEN cDNA 2210408I21 gene): 2210408I21Rik<tm1b(EUCOMM)Wtsi>/2210408I21Rik<tm1b(EUCOMM)Wtsi>
- Ffar4: Ffar4<tm1Gdds>/Ffar4<tm1Gdds> PMID:22343897
- Fam13a: Fam13a<tm1e(KOMP)Wtsi>/Fam13a<tm1e(KOMP)Wtsi> PMID:29386390
- Mir10b: Mir10b<em1Rosay>/Mir10b<em1Rosay> PMID:37723933
- Farsa: Farsa<tm2a(EUCOMM)Wtsi>/Farsa<+>
- mpc201H: mpc201H/mpc201H PMID:27534441
- Adipoq: Adipoq<tm1Tka>/Adipoq<tm1Tka> PMID:12032136; Adipoq<tm1Tka>/Adipoq<+> PMID:12032136; Adipoq<tm1Ish>/Adipoq<tm1Ish> PMID:23684624; 2 more
- Rgs10: Rgs10<Gt(OST24334)Lex>/Rgs10<Gt(OST24334)Lex>
- Becn2: Becn2<tm1.1Blev>/Becn2<+> PMID:23954414
- Apbb2: Apbb2<M1Btlr>/Apbb2<M1Btlr>; Apbb2<m2Btlr>/Apbb2<m2Btlr>
- E2f3: E2f3<tm1b(KOMP)Wtsi>/E2f3<+>
- Gena394: Gena394/Gena394<+>
- Cd38: Cd38<tm1Okam>/Cd38<tm1Okam> PMID:9890936
- Serinc2: Serinc2<em1(IMPC)J>/Serinc2<em1(IMPC)J>
- Tead1: Tead1<tm1b(KOMP)Wtsi>/Tead1<+>
- Pigc: Pigc<em1(IMPC)J>/Pigc<+>
- Gm26330: Gm26330<em1Liuq>/Gm26330<em1Liuq> PMID:37329887
- Nisch: Nisch<tm1b(EUCOMM)Hmgu>/Nisch<tm1b(EUCOMM)Hmgu>; Nisch<tm1b(EUCOMM)Hmgu>/Nisch<+>
- Tlk1: Tlk1<tm1b(EUCOMM)Hmgu>/Tlk1<tm1b(EUCOMM)Hmgu>
- Serp1: Serp1<tm1Hori>/Serp1<tm1Hori> PMID:16705175
- Igsf8: Igsf8<em1(IMPC)Wtsi>/Igsf8<em1(IMPC)Wtsi>
- Ttll10: Ttll10<tm1b(EUCOMM)Hmgu>/Ttll10<tm1b(EUCOMM)Hmgu>
- Ppp4r3b: Ppp4r3b<tm1b(EUCOMM)Hmgu>/Ppp4r3b<tm1b(EUCOMM)Hmgu>
- Bmal1: Bmal1<tm1.2Shbi>/Bmal1<tm1.2Shbi> PMID:21966465
- Plaat3 (phospholipase A and acyltransferase 3): Plaat3<em1(IMPC)Tcp>/Plaat3<em1(IMPC)Tcp>
- Ppard: Ppard<tm1Dsvg>/Ppard<tm1Dsvg> PMID:25279796
- Trp53inp1 (transformation related protein 53 inducible nuclear protein 1): Trp53inp1<tm1Acar>/Trp53inp1<tm1Acar> PMID:25828351
- Ift88: Ift88<Tg737Rpw>/Ift88<Tg737Rpw> PMID:15580285
- Ero1b: Ero1b<Gt(P077G11)Wrst>/Ero1b<+> PMID:20308425; Ero1b<Gt(P077G11)Wrst>/Ero1b<Gt(P077G11)Wrst> PMID:20308425
- Sqstm1: Sqstm1<tm1Keta>/Sqstm1<tm1Keta> PMID:24027277
- Baiap2l1: Baiap2l1<tm1Zgh>/Baiap2l1<tm1Zgh> PMID:23896986
- Myrip: Myrip<tm1Tiz>/Myrip<tm1Tiz> PMID:28673385
- Ghrh: Ghrh<tm1b(EUCOMM)Wtsi>/Ghrh<tm1b(EUCOMM)Wtsi>
- Pik3c2g: Pik3c2g<tm1Ehi>/Pik3c2g<tm1Ehi> PMID:26100075
- Scg3: Scg3<Gt(VICTR20)13Lex>/Scg3<Gt(VICTR20)13Lex> PMID:29281094
- Itpr1: Itpr1<opt>/Itpr1<+> PMID:26168218
- Pik3ca: Pik3ca<tm1Bvan>/Pik3ca<+> PMID:16625210
- mpc286H: mpc286H/mpc286H PMID:27534441
- Insig1: Insig1<em1(IMPC)Ccpcz>/Insig1<em1(IMPC)Ccpcz>
- Palm: Palm<em1(IMPC)Wtsi>/Palm<em1(IMPC)Wtsi>
- Crtc1: Crtc1<Gt(XK522)Byg>/Crtc1<Gt(XK522)Byg> PMID:18758446
- Tigd3: Tigd3<em1(IMPC)J>/Tigd3<em1(IMPC)J>
- Kifap3: Kifap3<tm1a(KOMP)Wtsi>/Kifap3<+>
- Fkbp1b: Fkbp1b<tm1.1Okam>/Fkbp1b<tm1.1Okam> PMID:18466757
- Nr1h4 (nuclear receptor subfamily 1, group H, member 4): Nr1h4<tm1.1Mbj>/Nr1h4<tm1.1Mbj> PMID:23700488
- Crebbp: Crebbp<tm1Few>/Crebbp<tm1Few> PMID:15146178; Crebbp<tm1Few>/Crebbp<+> PMID:15146178
- Col5a3: Col5a3<tm1Dgr>/Col5a3<tm1Dgr> PMID:21293061
- Pcsk2: Pcsk2<tm1Dfs>/Pcsk2<tm1Dfs> PMID:9192619
- Hnf4a: Hnf4a<tm1.1Mwei>/Hnf4a<tm1.1Mwei> PMID:16498401
- Cavin1: Cavin1<tm1Pfp>/Cavin1<tm1Pfp> PMID:18840361
- Prkcd: Prkcd<tm1Kin>/Prkcd<tm1Kin> PMID:17135234
- Lmna: Lmna<em1Fenz>/Lmna<+> PMID:36583724
- Dpp8: Dpp8<em1(IMPC)J>/Dpp8<em1(IMPC)J>
- Nr2c2: Nr2c2<tm1b(EUCOMM)Wtsi>/Nr2c2<+>
- Mettl18: Mettl18<em1(IMPC)J>/Mettl18<em1(IMPC)J>
- Prkag2: Prkag2<tm1.1Geno>/Prkag2<tm1.1Geno> PMID:27133129
- mpc165H: mpc165H/mpc165H PMID:27534441
- Gt(ROSA)26Sor: Gt(ROSA)26Sor<tm1.1(CAG-Fto)Rdc>/Gt(ROSA)26Sor<tm1.1(CAG-Fto)Rdc> PMID:21076408; Gt(ROSA)26Sor<tm3(H1/tetO-RNAi:Mir143)Jcbr>/Gt(ROSA)26Sor<+> PMID:21441927
- Mafa: Mafa<tm1Staka>/Mafa<tm1Staka> PMID:15923615; Mafa<tm1Staka>/Mafa<+> PMID:15923615
- E2f1: E2f1<tm1Njd>/E2f1<tm1Njd> PMID:15124020
- Mmgt2: Mmgt2<tm1b(EUCOMM)Wtsi>/Mmgt2<tm1b(EUCOMM)Wtsi>
- Cebpa: Cebpa<tm6Nerl>/Cebpa<tm6Nerl> PMID:17290224
- Cep19: Cep19<tm2.1Jmgi>/Cep19<tm2.1Jmgi> PMID:24268657
- Tm4: Tm4/Tm4<+>
- Igfbp4 (insulin-like growth factor binding protein 4): Igfbp4<tm1Jep>/Igfbp4<tm1Jep> PMID:16675541
- Shld1: Shld1<em1(IMPC)Mbp>/Shld1<em1(IMPC)Mbp>
- Commd9: Commd9<tm1b(KOMP)Wtsi>/Commd9<+>
- C2cd5: C2cd5<Gt(IST12020E4)Tigm>/C2cd5<Gt(IST12020E4)Tigm> PMID:29378832
- Gnas: Gnas<tm4Lsw>/Gnas<+> PMID:15883378
- Aqp1: Aqp1<tm1b(EUCOMM)Wtsi>/Aqp1<tm1b(EUCOMM)Wtsi>
- Pcm1: Pcm1<em1(IMPC)Tcp>/Pcm1<em1(IMPC)Tcp>
- Nucks1 (nuclear casein kinase and cyclin-dependent kinase substrate 1): Nucks1<tm1.2Vter>/Nucks1<tm1.2Vter> PMID:24931609
- Atm: Atm<tm1Pmc>/Atm<tm1Pmc> PMID:25683718; Atm<tm1Pmc>/Atm<+> PMID:25683718
- Depdc5: Depdc5<tm1b(EUCOMM)Hmgu>/Depdc5<+>
- Fbxl9: Fbxl9<em1(IMPC)Bay>/Fbxl9<em1(IMPC)Bay>
- Ddit3: Ddit3<tm2.1Dron>/Ddit3<tm2.1Dron> PMID:24662293
- Gsta4: Gsta4<Gt(OST203280)Lex>/Gsta4<Gt(OST203280)Lex>
- Ncoa5 (nuclear receptor coactivator 5): Ncoa5<tm1Hxia>/Ncoa5<+> PMID:24332041
- Rims2: Rims2<tm1Sse>/Rims2<tm1Sse> PMID:20674857
- Pcsk1: Pcsk1<mpc242H>/Pcsk1<mpc242H> PMID:27534441
- Anapc7: Anapc7<em1(IMPC)J>/Anapc7<em1(IMPC)J>
- C1ql4: C1ql4<tm1Lex>/C1ql4<tm1Lex> PMID:35579659
- Ube4a: Ube4a<em1(IMPC)Tcp>/Ube4a<em1(IMPC)Tcp>
- Marchf6: Marchf6<tm1b(EUCOMM)Hmgu>/Marchf6<tm1b(EUCOMM)Hmgu>
- Ptprn: Ptprn<tm1Aln>/Ptprn<tm1Aln> PMID:12031972
- Aak1 (AP2 associated kinase 1): Aak1<tm1b(EUCOMM)Hmgu>/Aak1<tm1b(EUCOMM)Hmgu>
- Pax6: Pax6<m1Lsli>/Pax6<+> PMID:19034419
- Mapkbp1 (mitogen-activated protein kinase binding protein 1): Mapkbp1<tm1b(EUCOMM)Hmgu>/Mapkbp1<tm1b(EUCOMM)Hmgu>
- Slc12a5: Slc12a5<em1(IMPC)Mbp>/Slc12a5<+>
- Noct: Noct<tm1Bjc>/Noct<tm1Bjc> PMID:17517647
- Appl1: Appl1<Gt(RRS819)Byg>/Appl1<Gt(RRS819)Byg> PMID:24813896
- Usp12: Usp12<tm1b(EUCOMM)Hmgu>/Usp12<tm1b(EUCOMM)Hmgu>
- Fcor (Foxo1 corepressor): Fcor<tm1Jnak>/Fcor<tm1Jnak> PMID:22510882
- Nnt: Nnt<N68K>/Nnt<N68K> PMID:16399503; Nnt<G745D>/Nnt<G745D> PMID:16399503; Nnt<C57BL/6J>/Nnt<C57BL/6J> PMID:16804088
- Adgrf5: Adgrf5<tm1b(KOMP)Wtsi>/Adgrf5<tm1b(KOMP)Wtsi>
- Cadps2: Cadps2<tm1Bros>/Cadps2<tm1Bros> PMID:18177725
- Prdx3: Prdx3<tm1Hjha>/Prdx3<tm1Hjha> PMID:21902452
- Rufy2: Rufy2<tm1a(EUCOMM)Wtsi>/Rufy2<tm1a(EUCOMM)Wtsi>
- Ank2: Ank2<tm2.1Bnt>/Ank2<tm2.1Bnt> PMID:26168218; Ank2<tm2.1Bnt>/Ank2<+> PMID:26168218; Ank2<tm3.1Bnt>/Ank2<tm3.1Bnt> PMID:26168218; 1 more
- Eif2ak3: Eif2ak3<tm1Dron>/Eif2ak3<+> PMID:11430819; Eif2ak3<tm1Drc>/Eif2ak3<tm1Drc> PMID:11997520
- Ide: Ide<Gt(OST132429)Lex>/Ide<Gt(OST132429)Lex> PMID:12634421
- Rapgef3: Rapgef3<tm1Skc>/Rapgef3<tm1Skc> PMID:23825225
- Gckr (glucokinase regulatory protein): Gckr<tm1Bms>/Gckr<tm1Bms> PMID:10588736; Gckr<tm1Jfg>/Gckr<tm1Jfg> PMID:10713097; Gckr<em1(IMPC)H>/Gckr<em1(IMPC)H>
- Ces2a: Ces2a<tm1(KOMP)Vlcg>/Ces2a<tm1(KOMP)Vlcg> PMID:37059417
- Ebf2: Ebf2<em1(IMPC)Mbp>/Ebf2<+>
- Cabp5: Cabp5<tm1b(KOMP)Wtsi>/Cabp5<tm1b(KOMP)Wtsi>
- Cartpt: Cartpt<tm1Amgn>/Cartpt<tm1Amgn> PMID:15927717
- Fgl1: Fgl1<tm1Cuko>/Fgl1<tm1Cuko> PMID:23483972
- Esr1: Esr1<tm1Ksk>/Esr1<tm1Ksk> PMID:19366879; Esr1<tm1Ksk>/Esr1<tm1Ksk> PMID:11070086
- Mgat4a (mannoside acetylglucosaminyltransferase 4, isoenzyme A): Mgat4a<tm1.1Jxm>/Mgat4a<tm1.1Jxm> PMID:16377570
- Cnksr2: Cnksr2<em1(IMPC)J>/Cnksr2<em1(IMPC)J>
- Pla2g4a: Pla2g4a<tm1Tksh>/Pla2g4a<tm1Tksh> PMID:15996660
- Pgbd5: Pgbd5<em1(IMPC)Tcp>/Pgbd5<em1(IMPC)Tcp>
- Phpt1: Phpt1<tm1.1Eys>/Phpt1<tm1.1Eys> PMID:29440278
- Cyp19a1: Cyp19a1<tm1Toda>/Cyp19a1<tm1Toda> PMID:12553872
- Abcc5: Abcc5<em1(IMPC)H>/Abcc5<em1(IMPC)H>
- Ccdc116: Ccdc116<tm1.1(KOMP)Vlcg>/Ccdc116<tm1.1(KOMP)Vlcg>
- Knl1: Knl1<tm1b(EUCOMM)Hmgu>/Knl1<+>
- Plin1: Plin1<tm1Cdl>/Plin1<tm1Cdl> PMID:11371650
- Ing5: Ing5<em1(IMPC)J>/Ing5<em1(IMPC)J>
- Ccr9: Ccr9<em1(IMPC)H>/Ccr9<em1(IMPC)H>
- Efr3b: Efr3b<em1(IMPC)Mbp>/Efr3b<em1(IMPC)Mbp>
- Pdpk1: Pdpk1<tm1Dral>/Pdpk1<tm1Dral> PMID:18347057
- Pclaf: Pclaf<tm1a(EUCOMM)Wtsi>/Pclaf<tm1a(EUCOMM)Wtsi>
- Dusp8: Dusp8<em1(IMPC)Mbp>/Dusp8<em1(IMPC)Mbp>
- Bscl2: Bscl2<tm1.2Gliu>/Bscl2<tm1.2Gliu> PMID:21551454; Bscl2<tm1Geno>/Bscl2<tm1Geno> PMID:23680914
- Nbr1: Nbr1<tm1b(KOMP)Wtsi>/Nbr1<tm1b(KOMP)Wtsi>
- Tgm2: Tgm2<tm1Gml>/Tgm2<tm1Gml> PMID:12205028
- Cacnb2: Cacnb2<tm1.1(KOMP)Vlcg>/Cacnb2<tm1.1(KOMP)Vlcg>
- Vdac1: Vdac1<tm1b(EUCOMM)Wtsi>/Vdac1<+>
- Vps13b: Vps13b<em1(IMPC)Tcp>/Vps13b<em1(IMPC)Tcp>
- Tbccd1: Tbccd1<tm1b(EUCOMM)Hmgu>/Tbccd1<tm1b(EUCOMM)Hmgu>
- Ociad1: Ociad1<em1(IMPC)J>/Ociad1<em1(IMPC)J>
- Sesn2 (sestrin 2): Sesn2<Gt(RRJ141)Byg>/Sesn2<Gt(RRJ141)Byg> PMID:22958918
- Cacna1e: Cacna1e<tm1.1Tsch>/Cacna1e<tm1.1Tsch> PMID:15630454; Cacna1e<tm1.1Tsch>/Cacna1e<tm1.1Tsch> PMID:11923483
- Pard6a: Pard6a<tm1.1(KOMP)Vlcg>/Pard6a<tm1.1(KOMP)Vlcg>
- Col14a1: Col14a1<tm1b(KOMP)Wtsi>/Col14a1<tm1b(KOMP)Wtsi>
- Eif4g2: Eif4g2<tm1b(KOMP)Wtsi>/Eif4g2<+>
- Rph3al (rabphilin 3A-like (without C2 domains)): Rph3al<tm1Sse>/Rph3al<tm1Sse> PMID:15159548
- Prdm14: Prdm14<tm1a(EUCOMM)Wtsi>/Prdm14<tm1a(EUCOMM)Wtsi>
- Tbc1d4: Tbc1d4<tm1.1Arte>/Tbc1d4<tm1.1Arte> PMID:21195350; Tbc1d4<tm1Lex>/Tbc1d4<tm1Lex> PMID:23011063; Tbc1d4<tm1.2Arte>/Tbc1d4<tm1.2Arte> PMID:23078342
- Foxa1: Foxa1<tm1Stf>/Foxa1<tm1Stf> PMID:10468578
- Gpx3: Gpx3<tm1b(KOMP)Wtsi>/Gpx3<+>
- Gipr (gastric inhibitory polypeptide receptor): Gipr<tm1Thor>/Gipr<tm1Thor> PMID:14966573
- Zfp462: Zfp462<em1(IMPC)Tcp>/Zfp462<+>
- Gpr27: Gpr27<tm1Tac>/Gpr27<tm1Tac> PMID:32221326
- Cxcl14 (C-X-C motif chemokine ligand 14): Cxcl14<tm1Tha>/Cxcl14<tm1Tha> PMID:17724031
- Cpe: Cpe<tm1Yplo>/Cpe<tm1Yplo> PMID:15358678; Cpe<tm1b(EUCOMM)Hmgu>/Cpe<tm1b(EUCOMM)Hmgu>
- Trio: Trio<em1(IMPC)H>/Trio<+>
- Hyal6: Hyal6<em1(IMPC)H>/Hyal6<em1(IMPC)H>
- Lep: Lep<ob>/Lep<ob> PMID:14578285; Lep<ob>/Lep<ob> PMID:16326714; Lep<ob>/Lep<ob> PMID:6393185; 2 more
- Usp30: Usp30<tm2b(EUCOMM)Hmgu>/Usp30<tm2b(EUCOMM)Hmgu>
- Pbx1: Pbx1<tm1Mlc>/Pbx1<+> PMID:11912494
- Unc13a: Unc13a<tm1Bros>/Unc13a<+> PMID:16644700
- Trib1: Trib1<tm1Aki>/Trib1<tm1Aki> PMID:23515163
- mpc312H: mpc312H/mpc312H PMID:27534441
- Prkaa2: Prkaa2<tm1.1Vio>/Prkaa2<tm1.1Vio> PMID:12511592; Prkaa2<tm1.1Vio>/Prkaa2<tm1.1Vio> PMID:14573616
- Sgms1: Sgms1<tm1Kenw>/Sgms1<tm1Kenw> PMID:21115496
- Terf2ip: Terf2ip<tm1.2Tdl>/Terf2ip<tm1.2Tdl> PMID:23791522; Terf2ip<em1(IMPC)Mbp>/Terf2ip<em1(IMPC)Mbp>
- Zfp787: Zfp787<em1(IMPC)J>/Zfp787<em1(IMPC)J>
- Coq8b (coenzyme Q8B): Coq8b<tm1b(EUCOMM)Hmgu>/Coq8b<+>
- Htr2c: Htr2c<tm1Jul>/Y PMID:9771748
- Ptcd1: Ptcd1<tm1(KOMP)Vlcg>/Ptcd1<+> PMID:28835921
- Kat2b: Kat2b<em1(IMPC)Wtsi>/Kat2b<em1(IMPC)Wtsi>
- Rnaset2b: Rnaset2b<tm1b(EUCOMM)Hmgu>/Rnaset2b<tm1b(EUCOMM)Hmgu>
- Mir129-2: Mir129-2<em1(IMPC)Kmpc>/Mir129-2<em1(IMPC)Kmpc>
- Apoc4: Apoc4<tm1.1(KOMP)Mbp>/Apoc4<tm1.1(KOMP)Mbp>
- Fam131a: Fam131a<em1(IMPC)Bay>/Fam131a<em1(IMPC)Bay>
- Pax5: Pax5<tm1b(EUCOMM)Wtsi>/Pax5<+>
- Prex2: Prex2<Gt(AH0440)Wtsi>/Prex2<Gt(AH0440)Wtsi> PMID:24367090
- Urm1: Urm1<em1(IMPC)J>/Urm1<+>
- Foxk2 (forkhead box K2): Foxk2<tm1.2Sven>/Foxk2<tm1.2Sven> PMID:30700909
- Zbtb48: Zbtb48<em1(IMPC)Mbp>/Zbtb48<em1(IMPC)Mbp>
- Lepr: Lepr<db>/Lepr<db> PMID:15070774; Lepr<db>/Lepr<db> PMID:12136396; Lepr<db>/Lepr<+> PMID:11416008; 9 more
- Myo3a: Myo3a<tm1b(KOMP)Wtsi>/Myo3a<tm1b(KOMP)Wtsi>
- Marchf2 (membrane associated ring-CH-type finger 2): Marchf2<em1(IMPC)Mbp>/Marchf2<em1(IMPC)Mbp>
- Hdc (histidine decarboxylase): Hdc<tm1Nagy>/Hdc<tm1Nagy> PMID:12960041
- Ccdc25: Ccdc25<em1(IMPC)Mbp>/Ccdc25<+>
- Gpr15 (G protein-coupled receptor 15): Gpr15<em1(IMPC)J>/Gpr15<em1(IMPC)J>
- Ceacam2: Ceacam2<tm1Snaj>/Ceacam2<tm1Snaj> PMID:20381490
- Prkab2: Prkab2<Gt(AL0483)Wtsi>/Prkab2<Gt(AL0483)Wtsi> PMID:22586267
- Zfp664 (zinc finger protein 664): Zfp664<tm1b(EUCOMM)Wtsi>/Zfp664<tm1b(EUCOMM)Wtsi>
- Arnt2 (aryl hydrocarbon receptor nuclear translocator 2): Arnt2<em1Btlr>/Arnt2<em1Btlr> PMID:30563851
- mpc285H: mpc285H/mpc285H PMID:27534441
- Ccl2: Ccl2<tm1Rol>/Ccl2<tm1Rol> PMID:17473219
- Tanc2: Tanc2<em1(IMPC)Hmgu>/Tanc2<em1(IMPC)Hmgu>
- Plscr3: Plscr3<tm1Sims>/Plscr3<tm1Sims> PMID:15328404
- Shh: Shh<tm1b(EUCOMM)Wtsi>/Shh<+>
- Pcdh8: Pcdh8<em1(IMPC)H>/Pcdh8<em1(IMPC)H>
- Eno3: Eno3<em1(IMPC)Bay>/Eno3<+>
- Slc22a16: Slc22a16<em1(IMPC)Bay>/Slc22a16<em1(IMPC)Bay>
- Prdm8: Prdm8<em1(IMPC)Wtsi>/Prdm8<em1(IMPC)Wtsi>
- Glp1r: Glp1r<tm1Ddr>/Glp1r<tm1Ddr> PMID:8898756; Glp1r<tm1.2Stof>/Glp1r<tm1.2Stof> PMID:23959939; Glp1r<tm1b(KOMP)Mbp>/Glp1r<tm1b(KOMP)Mbp>
- Slc25a18 (solute carrier family 25 (mitochondrial carrier), member 18): Slc25a18<tm1b(KOMP)Wtsi>/Slc25a18<tm1b(KOMP)Wtsi>
- Il6: Il6<tm1Kopf>/Il6<tm1Kopf> PMID:18719127
- Ninj2: Ninj2<em1Cqxu>/Ninj2<em1Cqxu> PMID:36504350
- Brcc3dc: Brcc3dc<em1(IMPC)J>/Brcc3dc<em1(IMPC)J>
- Gimap6: Gimap6<tm1a(KOMP)Wtsi>/Gimap6<tm1a(KOMP)Wtsi>
- Gpbar1: Gpbar1<tm1.2Auw>/Gpbar1<tm1.2Auw> PMID:19723493
- Nedd4: Nedd4<tm2b(EUCOMM)Hmgu>/Nedd4<+>
- Prss35: Prss35<em1(IMPC)Ccpcz>/Prss35<em1(IMPC)Ccpcz>
- Pm20d1: Pm20d1<em1Brsp>/Pm20d1<em1Brsp> PMID:29967167
- Adipor1: Adipor1<tm1Tka>/Adipor1<tm1Tka> PMID:17268472; Adipor1<tm1Dgen>/Adipor1<tm1Dgen> PMID:17327425
- Nhlh2: Nhlh2<em1(IMPC)Mbp>/Nhlh2<em1(IMPC)Mbp>
- Bpifc: Bpifc<em1(IMPC)J>/Bpifc<em1(IMPC)J>
- Sirt6: Sirt6<tm1Fwa>/Sirt6<tm1Fwa> PMID:28448551
- Dis3: Dis3<tm1e.1(EUCOMM)Hmgu>/Dis3<+>
- Sncb: Sncb<tm1b(EUCOMM)Hmgu>/Sncb<tm1b(EUCOMM)Hmgu>
- Akt2: Akt2<tm1Rsg>/Akt2<tm1Rsg> PMID:12843127; Akt2<tm1.1Mbb>/Akt2<tm1.1Mbb> PMID:11387480; Akt2<tm1Hem>/Akt2<tm1Hem> PMID:16923958; 2 more
- Gdi2: Gdi2<tm1b(EUCOMM)Hmgu>/Gdi2<+>
- Ctbs: Ctbs<em1(IMPC)J>/Ctbs<em1(IMPC)J>
- mpc282H: mpc282H/mpc282H PMID:27534441
- Acox3: Acox3<em1(IMPC)J>/Acox3<em1(IMPC)J>
- Wdfy2: Wdfy2<tm1.1Wgz>/Wdfy2<tm1.1Wgz> PMID:32641353
- Gpr83: Gpr83<em1(IMPC)Ccpcz>/Gpr83<em1(IMPC)Ccpcz>
- Npy6r: Npy6r<tm1Hhzg>/Npy6r<tm1Hhzg> PMID:24411939
- 4833411C07Rik: 4833411C07Rik<em1Cecad>/4833411C07Rik<em1Cecad> PMID:32005828
- Ccnd2: Ccnd2<tm1b(KOMP)Mbp>/Ccnd2<tm1b(KOMP)Mbp>
- Pald1 (phosphatase domain containing, paladin 1): Pald1<em1(IMPC)Kmpc>/Pald1<em1(IMPC)Kmpc>
- Fhip2a (FHF complex subunit HOOK interacting protein 2A): Fhip2a<em1(IMPC)J>/Fhip2a<em1(IMPC)J>
- Apoe: Apoe<tm3(APOE*4)Mae>/Apoe<tm3(APOE*4)Mae> PMID:18725890
- mpc291H: mpc291H/mpc291H PMID:27534441
- Gucy2c: Gucy2c<tm1Gar>/Gucy2c<tm1Gar> PMID:21865642
- Prlr: Prlr<tm1Cnp>/Prlr<tm1Cnp> PMID:11897695
- Glb1l2: Glb1l2<tm1Lex>/Glb1l2<tm1Lex>
- Hmga1: Hmga1<tm1Brun>/Hmga1<tm1Brun> PMID:15924147; Hmga1<tm1Brun>/Hmga1<+> PMID:15924147
- Cspg4: Cspg4<tm1Wbst>/Cspg4<tm1Wbst> PMID:22295099
- a: A<y>/a PMID:5468422
- Tyk2: Tyk2<tm1Shmd>/Tyk2<tm1Shmd> PMID:23217260
- Prdm4: Prdm4<tm1b(EUCOMM)Hmgu>/Prdm4<tm1b(EUCOMM)Hmgu>
- Il1r1: Il1r1<tm1Imx>/Il1r1<tm1Imx> PMID:16644674
- Mmaa: Mmaa<em1(IMPC)J>/Mmaa<em1(IMPC)J>
- Irs4: Irs4<tm1Lhd>/Y PMID:10644546
- Gnl1: Gnl1<em1(IMPC)Tcp>/Gnl1<em1(IMPC)Tcp>
- Steap3: Steap3<tm1b(EUCOMM)Hmgu>/Steap3<tm1b(EUCOMM)Hmgu>
- Bnip3: Bnip3<em1(IMPC)Mbp>/Bnip3<em1(IMPC)Mbp>
- Gramd2b: Gramd2b<em1(IMPC)J>/Gramd2b<em1(IMPC)J>
- Npy1r: Npy1r<tm1Mnak>/Npy1r<tm1Mnak> PMID:9861026
- Wfs1: Wfs1<tm1Yoka>/Wfs1<tm1Yoka> PMID:15056606; Wfs1<tm1Koks>/Wfs1<tm1Koks> PMID:19041897; Wfs1<tm1Koks>/Wfs1<+> PMID:19041897; 1 more
- Eef2kmt: Eef2kmt<tm1b(EUCOMM)Wtsi>/Eef2kmt<tm1b(EUCOMM)Wtsi>
- Rabl2: Rabl2<tm1.1(KOMP)Wtsi>/Rabl2<tm1.1(KOMP)Wtsi>
- Rbms1: Rbms1<tm1b(EUCOMM)Wtsi>/Rbms1<+>
- Slc17a5: Slc17a5<tm1Lex>/Slc17a5<+>
- 2010003K11Rik: 2010003K11Rik<em1Cya>/2010003K11Rik<em1Cya> PMID:35093589
- Tcf7l2: Tcf7l2<tm1a(EUCOMM)Wtsi>/Tcf7l2<+> PMID:23028378
- Surf4: Surf4<em1(IMPC)J>/Surf4<+>
- Grik4: Grik4<em1(IMPC)Mbp>/Grik4<em1(IMPC)Mbp>
- Tulp3: Tulp3<tm1b(EUCOMM)Hmgu>/Tulp3<+>
- Mir485: Mir485<em1Ycao>/Mir485<em1Ycao> PMID:36161914
- Slc2a4: Slc2a4<tm1Mch>/Slc2a4<+> PMID:15562255
- Prlh: Prlh<tm1Taon>/Prlh<tm1Taon> PMID:19033670
- Bbs5: Bbs5<tm1b(EUCOMM)Wtsi>/Bbs5<tm1b(EUCOMM)Wtsi>
- Fzd3: Fzd3<tm1b(EUCOMM)Hmgu>/Fzd3<+>
- Rarres2: Rarres2<tm1Yktk>/Rarres2<tm1Yktk> PMID:22355640
- Lncenc1: Lncenc1<em1Smoc>/Lncenc1<em1Smoc> PMID:33059001; Lncenc1<em2Smoc>/Lncenc1<em2Smoc> PMID:33059001
- Stxbp1: Stxbp1<tm1b(EUCOMM)Hmgu>/Stxbp1<+>
- Rfx6: Rfx6<tm1.1(KOMP)Vlcg>/Rfx6<+>
- Hipk3: Hipk3<Gt(OST51087)Lex>/Hipk3<Gt(OST51087)Lex> PMID:22983607
- Hkdc1 (hexokinase domain containing 1): Hkdc1<tm1a(KOMP)Wtsi>/Hkdc1<+> PMID:27459389
- Afmid: Afmid<tm1b(EUCOMM)Wtsi>/Afmid<tm1b(EUCOMM)Wtsi> PMID:26432886; Afmid<tm1b(EUCOMM)Wtsi>/Afmid<+> PMID:26432886
- Lztfl1: Lztfl1<tm1.3Zpl>/Lztfl1<tm1.3Zpl> PMID:30423168
- Kcnh6: Kcnh6<em1Jkya>/Kcnh6<em1Jkya> PMID:30590050; Kcnh6<em2Jkya>/Kcnh6<em2Jkya> PMID:30590050
- Agl: Agl<tm1b(EUCOMM)Wtsi>/Agl<tm1b(EUCOMM)Wtsi>
- Slc2a13: Slc2a13<em1(IMPC)Mbp>/Slc2a13<em1(IMPC)Mbp>
- Cyb5r4: Cyb5r4<tm1Hfb>/Cyb5r4<tm1Hfb> PMID:15247412
- Ip6k1: Ip6k1<Gt(OST137568)Lex>/Ip6k1<Gt(OST137568)Lex>
- Cpd (carboxypeptidase D): Cpd<em1(IMPC)J>/Cpd<+>
- Osmr: Osmr<tm1Mtan>/Osmr<tm1Mtan> PMID:24695736
- Hnf1b: Hnf1b<tm2Ics>/Hnf1b<+> PMID:33527355
- Sln (sarcolipin): Sln<tm1Peri>/Sln<tm1Peri> PMID:22961106
- Col4a5: Col4a5<tm1b(EUCOMM)Wtsi>/Col4a5<tm1b(EUCOMM)Wtsi>
- C1qtnf1: C1qtnf1<tm1Lex>/C1qtnf1<tm1Lex> PMID:27555298
- Gpr101: Gpr101<em7036Tac>/Y
- Insl5: Insl5<tm1Imad>/Insl5<tm1Imad> PMID:22822165
- Iqsec3: Iqsec3<tm3b(KOMP)Wtsi>/Iqsec3<tm3b(KOMP)Wtsi>
- Dhx29: Dhx29<tm1.1(KOMP)Vlcg>/Dhx29<+>
- Iqcf1: Iqcf1<em1(IMPC)J>/Iqcf1<em1(IMPC)J>
- Pole2: Pole2<em1(IMPC)Mbp>/Pole2<+>
- Slc6a2: Slc6a2<tm1b(EUCOMM)Hmgu>/Slc6a2<+>
- Ccar2: Ccar2<tm1Dac>/Ccar2<tm1Dac> PMID:26074075
- Rel: Rel<tm1b(EUCOMM)Wtsi>/Rel<tm1b(EUCOMM)Wtsi>
- Rasgrf1: Rasgrf1<tm1Esn>/Rasgrf1<tm1Esn> PMID:12805218
- Prkab1: Prkab1<tm1b(KOMP)Wtsi>/Prkab1<tm1b(KOMP)Wtsi>; Prkab1<em1(IMPC)J>/Prkab1<em1(IMPC)J>
- Nacc1: Nacc1<em1(IMPC)Hmgu>/Nacc1<em1(IMPC)Hmgu>
- mpc225H: mpc225H/mpc225H PMID:27534441
- Gck: Gck<tm1Ts>/Gck<+> PMID:7553875; Gck<tm1Efr>/Gck<+> PMID:7665557; Gck<Hlb62>/? PMID:24838824; 17 more
- Tle4: Tle4<em1(IMPC)Mbp>/Tle4<em1(IMPC)Mbp>
- Adcyap1r1 (adenylate cyclase activating polypeptide 1 receptor 1): Adcyap1r1<tm1Bbt>/Adcyap1r1<tm1Bbt> PMID:10792006
- Stx4a: Stx4a<tm1Jpes>/Stx4a<+> PMID:11375421
- Herc1: Herc1<em3(IMPC)Wtsi>/Herc1<em3(IMPC)Wtsi>
- Krtcap2: Krtcap2<em1(IMPC)J>/Krtcap2<em1(IMPC)J>
- Slc30a8: Slc30a8<tm1.1Geno>/Slc30a8<tm1.1Geno> PMID:19706465
- Ffar3: Ffar3<tm1Fmgb>/Ffar3<tm1Fmgb> PMID:22190648
- Emsy: Emsy<em1(IMPC)Ccpcz>/Emsy<+>
- Il12b: Il12b<em1(IMPC)H>/Il12b<em1(IMPC)H>
- mpc190H: mpc190H/mpc190H PMID:27534441
- Slc26a2: Slc26a2<em1(IMPC)Bay>/Slc26a2<+>
- Adipor2: Adipor2<tm1Tka>/Adipor2<tm1Tka> PMID:17268472
- Dync1h1: Dync1h1<tm1dIcs>/Dync1h1<+>
- Sri: Sri<tm1.1Hhv>/Sri<tm1.1Hhv> PMID:26822088
- Nrxn1: Nrxn1<tm1b(KOMP)Wtsi>/Nrxn1<tm1b(KOMP)Wtsi>
- Ggps1: Ggps1<tm1b(EUCOMM)Wtsi>/Ggps1<+>
- Ptprn2: Ptprn2<tm1Aln>/Ptprn2<tm1Aln> PMID:15220191
- Abcg2: Abcg2<tm1.1Ssf>/Abcg2<tm1.1Ssf> PMID:23954234
- Steap4: Steap4<tm1Dgen>/Steap4<tm1Dgen> PMID:17482547
- Zfp251: Zfp251<em1Hgseo>/Zfp251<em1Hgseo> PMID:36565788
- Enho: Enho<tm1.1Butl>/Enho<tm1.1Butl> PMID:22318315; Enho<tm1.1Butl>/Enho<+> PMID:22318315
- Sord: Sord<em1Mko>/Sord<em1Mko> PMID:35687590
- Dgcr2: Dgcr2<tm1b(EUCOMM)Wtsi>/Dgcr2<tm1b(EUCOMM)Wtsi>
- Eprs1: Eprs1<tm1.1Xen>/Eprs1<tm1.1Xen> PMID:28178239
- Insm2: Insm2<em1Tcai>/Insm2<em1Tcai> PMID:30359270
- Ddi2: Ddi2<tm1b(EUCOMM)Hmgu>/Ddi2<+>
- Abcc8: Abcc8<tm1Jbry>/Abcc8<tm1Jbry> PMID:10734066; Abcc8<tm1.1Mgn>/Abcc8<tm1.1Mgn> PMID:12149271; Abcc8<tm1.1Fmas>/Abcc8<tm1.1Fmas> PMID:23903354; 1 more
- Sec24d: Sec24d<em1(IMPC)Rbrc>/Sec24d<+>
- Socs2: Socs2<tm1Wehi>/Socs2<tm1Wehi> PMID:22562833
- Sertad1: Sertad1<tm1Srn>/Sertad1<tm1Srn> PMID:20090907
- Clock: Clock<m1Jt>/Clock<m1Jt> PMID:20562852
- Trim25: Trim25<tm2b(EUCOMM)Hmgu>/Trim25<tm2b(EUCOMM)Hmgu>
- Meis3: Meis3<tm1b(EUCOMM)Hmgu>/Meis3<tm1b(EUCOMM)Hmgu>
- Grm3: Grm3<tm1b(KOMP)Wtsi>/Grm3<tm1b(KOMP)Wtsi>
- Serpina3c: Serpina3c<em1Smoc>/Serpina3c<em1Smoc> PMID:35436587
- Pdx1: Pdx1<tm1Ted>/Pdx1<+> PMID:12697734; Pdx1<tm2Cvw>/Pdx1<+> PMID:11781323; Pdx1<tm1Macd>/Pdx1<+> PMID:12221286; 7 more
- Rps6ka3 (ribosomal protein S6 kinase A3): Rps6ka3<tm1Ljg>/Y PMID:12765942
- Oma1: Oma1<tm1Otin>/Oma1<tm1Otin> PMID:22433842
- Uox: Uox<em1Cli>/Uox<em1Cli> PMID:28729031
- Sidt2: Sidt2<tm1.1Hzha>/Sidt2<tm1.1Hzha> PMID:23776622
- Lrp5 (low density lipoprotein receptor-related protein 5): Lrp5<tm1Jsak>/Lrp5<tm1Jsak> PMID:12509515; Lrp5<tm1Jsak>/Lrp5<+> PMID:12509515
- Dpm2: Dpm2<tm1b(EUCOMM)Hmgu>/Dpm2<+>
- Lpin1: Lpin1<fld>/Lpin1<fld> PMID:10884287
- Swt1: Swt1<em1(IMPC)J>/Swt1<em1(IMPC)J>
- Sec61a1: Sec61a1<m1Gek>/Sec61a1<m1Gek> PMID:19934005
- glu5: glu5/glu5 PMID:12955145
- Vipr1: Vipr1<tm1Msod>/Vipr1<tm1Msod> PMID:21697765
- Ca13: Car13<tm1b(KOMP)Wtsi>/Car13<tm1b(KOMP)Wtsi>
- Ppp1r3c: Ppp1r3c<tm1Ars>/Ppp1r3c<+> PMID:12727934
- Ilrun: Ilrun<em1(IMPC)Tcp>/Ilrun<em1(IMPC)Tcp>; Ilrun<tm1a(KOMP)Wtsi>/Ilrun<tm1a(KOMP)Wtsi> PMID:32912065
- Onecut1: Onecut1<tm1Flem>/Onecut1<tm1Flem> PMID:10825208
- Gad2: Gad2<tm1b(EUCOMM)Wtsi>/Gad2<tm1b(EUCOMM)Wtsi>
- Lyar: Lyar<em1(IMPC)J>/Lyar<em1(IMPC)J>
- Rps6kb1: Rps6kb1<tm1Gtho>/Rps6kb1<tm1Gtho> PMID:11140689
- Cacna1d: Cacna1d<tm1Hssh>/Cacna1d<tm1Hssh> PMID:11581302
- Hint2: Hint2<tm1.1Geno>/Hint2<tm1.1Geno> PMID:22961760
- Fem1b: Fem1b<tm1Jfma>/Fem1b<tm1Jfma> PMID:16024793
- Sirpa: Sirpa<tm1b(EUCOMM)Hmgu>/Sirpa<tm1b(EUCOMM)Hmgu>
- Ranbp2: Ranbp2<Gt(pGT0pfs)630Wcs>/Ranbp2<+> PMID:17069463
- Mc4r: Mc4r<tm1.1Fbz>/Mc4r<tm1.1Fbz> PMID:21969101
- Slc30a7: Slc30a7<em1(IMPC)Bay>/Slc30a7<em1(IMPC)Bay>
- Egfem1: Egfem1<em1(IMPC)J>/Egfem1<em1(IMPC)J>
- Alx3: Alx3<tm1Hubr>/Alx3<tm1Hubr> PMID:21104068; Alx3<tm1Hubr>/Alx3<+> PMID:21104068
- Gper1: Gper1<tm1.1Lmlf>/Gper1<tm1.1Lmlf> PMID:18845638
- mpc168H: mpc168H/mpc168H PMID:27534441
- Mpp2: Mpp2<tm1b(KOMP)Wtsi>/Mpp2<tm1b(KOMP)Wtsi>
- Reg3b: Reg3b<tm1Lex>/Reg3b<tm1Lex>
- Glis3: Glis3<tm1Hiha>/Glis3<tm1Hiha> PMID:19481545
- Mrap2: Mrap2<tm1a(EUCOMM)Wtsi>/Mrap2<tm1a(EUCOMM)Wtsi>
- Lcmt1: Lcmt1<Gt(CSC099)Byg>/Lcmt1<Gt(CSC099)Byg> PMID:23840384
- Betalinc1: Betalinc1<tm1Suss>/Betalinc1<tm1Suss> PMID:26944677
- Kmt2b: Kmt2b<Gena263>/Kmt2b<+> PMID:23826075; Kmt2b<m1H>/Kmt2b<+> PMID:23826075; Kmt2b<tm1Afst>/Kmt2b<+> PMID:23826075
- Rgs7: Rgs7<tm1Lex>/Rgs7<tm1Lex>
- Mtmr3: Mtmr3<Gt(OST416539)Lex>/Mtmr3<Gt(OST416539)Lex>; Mtmr3<tm1b(EUCOMM)Hmgu>/Mtmr3<tm1b(EUCOMM)Hmgu>
- Aldh1b1: Aldh1b1<tm1.1(KOMP)Vlcg>/Aldh1b1<tm1.1(KOMP)Vlcg> PMID:26518685
- P2ry14: P2ry14<tm1.1Shbg>/P2ry14<tm1.1Shbg> PMID:24993824
- Gys2: Gys2<tm1.1Arte>/Gys2<+> PMID:23990365; Gys2<tm1.1Arte>/Gys2<tm1.1Arte> PMID:23990365; Gys2<m3Btlr>/Gys2<m3Btlr>
- Foxo3: Foxo3<tm1.1Rdp>/Foxo3<tm1.1Rdp> PMID:12855809; Foxo3<tm1.1(KOMP)Vlcg>/Foxo3<tm1.1(KOMP)Vlcg>
- Cyp11b1 (cytochrome P450, family 11, subfamily b, polypeptide 1): Cyp11b1<tm1Chjk>/Cyp11b1<tm1Chjk> PMID:19029289
- Cs: Cs<tm1.1(KOMP)Wtsi>/Cs<+>
- Exoc3l2: Exoc3l2<em1(IMPC)J>/Exoc3l2<+>
- Wdr45: Wdr45<em1Wrst>/Wdr45<em1Wrst> PMID:34043061
- Odad3: Odad3<tm1b(EUCOMM)Hmgu>/Odad3<+>
- Nt5c1b: Nt5c1b<tm1b(KOMP)Wtsi>/Nt5c1b<tm1b(KOMP)Wtsi>
- Chd8: Chd8<em1(IMPC)Mbp>/Chd8<+>
- Ffar2: Ffar2<tm1Fmgb>/Ffar2<tm1Fmgb> PMID:22190648
- Sh2b1: Sh2b1<tm1Lr>/Sh2b1<tm1Lr> PMID:15314154; Sh2b1<em1(IMPC)Ics>/Sh2b1<+>
- Gem: Gem<tm1.1Jgun>/Gem<tm1.1Jgun> PMID:22761801
- Pparg (peroxisome proliferator activated receptor gamma): Pparg<tm1Auw>/Pparg<tm1Auw> PMID:14603033; Pparg<tm2Avp>/Pparg<tm2Avp> PMID:15919792; Pparg<tm2(tTA)Yba>/Pparg<+> PMID:17921248; 1 more
- Lonrf2: Lonrf2<em2(IMPC)H>/Lonrf2<em2(IMPC)H>
- Ttc38: Ttc38<em1Llp>/Ttc38<em1Llp>
- Ccdc80: Ccdc80<tm1Ftrm>/Ccdc80<tm1Ftrm> PMID:22753645

Identifier: MP:0005293
Synonyms: poor glucose tolerance; reduced glucose tolerance
Parent terms: is a abnormal glucose tolerance
